Kinase: CAMKV (CaM kinase like vesicle associated)
Species: Homo sapiens
Database: KEA3, mentha library
Content: binding partners from mentha

Interacting proteins (58):
ZC3H14, AFF4, PKN2, BRD4, PIP4K2C, BRD2, RIT1, MLLT3, ELL, GPC3, SPEN, CHD9, TNRC18, AP3M2, PNISR, GPC4, ARMC1, TCEA2, GPC6, AP3B1, UBTF, APP, DGUOK, ZC3H18, JPH1,
NOS1AP, PRICKLE3, SDC2, RNPS1, DNAAF2, NRXN3, TCOF1, AHCYL1, ACIN1, COPS5, EAF1, PNN, NAF1, NUFIP1, BRD3, CWC22, HSP90AA1, GPC1, TGFBR3, THRAP3, ARIH1, CD44, MLLT1, EPB41L5, AP3M1,
HSP90AB1, AGRN, AHCYL2, HAX1, NOLC1, AFF1, SRRM2, GPATCH8
